# Developmental Disabilities

Organism: Homo sapiens
Source: Harmonizome dataset CTD Gene-Disease Associations
Set type: disease
Association: gene-disease associations by manual literature curation
Measurement: association by literature curation

Disorders in which there is a delay in development based on that expected for a given age level or stage of development. These impairments or disabilities originate before age 18, may be expected to continue indefinitely, and constitute a substantial impairment. Biological and nonbiological factors are involved in these disorders. (From American Psychiatric Glossary, 6th ed) (Experimental Factor Ontology, EFO_0003852)

Genes (342):
CHRNA4, MECP2, SLC6A8, CNTN4, DOCK8, PMP22, CBL, NTRK2, KCNT1, PNKP, STAMBP, SHANK3, SLC4A4, KCNQ2, PTEN, SLC2A1, ARFGAP1, LRP2, PRL, GRIN2B, CYP1A2, FOS, EGR1, TUBA4A, DUSP1,
CAT, NR3C1, KLF4, PEBP1, MAPK3, SOD1, FAS, CREB1, GRIN1, GSK3B, THBS1, CX3CL1, MAPK1, VLDLR, JUN, SCARB1, MMP3, IDH3A, CTSD, GYPC, SLC16A6, ALDH2, MBP, GEM, BDNF,
CTSL, MFGE8, KCNAB1, GRIK5, HMOX1, DDIT3, CALR, HSPA8, RGS2, ACHE, S100A8, SLC20A2, APOE, CCL2, MAPK8, NCOA7, IL6, CYP1B1, COX6A1, CRH, ASS1, ANXA1, ODC1, ACOX1, AFP,
VCAM1, TNF, NPY, HSPA1B, MAOA, BCL2, GSTM1, SGK1, F3, IL10, HMGCS1, ATP5F1B, SYNE1, ACO2, IL1A, IL1B, DRD2, TP53, UNG, IL2, CASP3, OPRK1, PCDH7, NFE2L2, ATF3,
IFNG, COL1A2, BAX, NOCT, OCLN, TUBB2B, ALB, HPGD, NR4A1, SLC2A6, POMC, CYP1A1, GUCY1B1, FOSB, GRIA2, PRKCA, MTR, FDFT1, SLC3A2, TNFSF9, GRIA3, PCBP1, RELA, PON1, TOP2A,
PNPLA2, ABCC3, ECHS1, GJA1, PF4, GLUL, PRKCB, HSPA5, GNAZ, SLC32A1, EGR3, SOD2, SATB1, MYC, OPRD1, TGIF1, RPSA, SLC7A11, GLS, ASNS, RRM2, FGF12, FKBP4, TAC1, HSPB1,
APP, CSF2RA, TKT, COL3A1, LHB, EDNRB, LPXN, SYNGR1, OPRM1, CYP2B6, ARHGAP30, MAP2, NRN1, ARC, NOS2, CRYAB, CCNA2, AKT1, GALM, SLC22A7, PLCG1, CCND2, HMGCR, PTK2B, CDKN1A,
GATA3, LDHB, IMPA1, FKBP1B, PRKCI, CALM1, GPT, FN1, RASL11B, CYP3A4, CDC42, ECH1, MARCKS, CASP8, PSAT1, CYP51A1, DCN, AGT, ATP5F1D, KCNK1, FLNC, GRIP1, NQO1, AIFM1, MGLL,
CYP7B1, NFKBIA, RAPGEF4, EMP2, TNC, AR, MMP2, IL4, ST13, FCGR2A, HNRNPU, GDF10, MTHFD1, ENC1, PRKCG, FADS2, GSTA4, GRIN3B, XRN1, NUDT19, GAD1, NOS1, FBLN5, PBX1, CTNNB1,
MT2A, HSPD1, CXCL2, MSMO1, NRP1, SPP1, SLC13A3, LDLR, H19, CHRNA5, GABRG2, ACADM, GRIN2A, SRC, INSR, GSTT1, CDKN1C, COX5A, FOXQ1, AURKB, FSHB, PSMD1, CCT2, SLC2A3, PRLR,
NGF, NFKB1, PKNOX2, FLNB, MKI67, TAGLN, CASP4, GADD45A, IHH, PDIA3, HMGCS2, CCN2, ALAD, PLSCR1, PDE4DIP, P2RY2, SULT1A1, MAP1B, GRB10, EGR2, TJP1, TLR4, HPS1, ISLR, S100A9,
SPARC, G6PC1, COL1A1, SRM, CLU, ITGB5, IGSF8, SYT7, BCAN, BCHE, HBEGF, TFRC, HHEX, GRM5, MAL, PAM, CEBPB, EFNB2, LPAR1, ATG3, OGG1, GABRA1, ICAM1, INSIG2, ALDH1A1,
PENK, CA2, RAD51, ABCB1, GAMT, BMAL1, GNB4, MDM2, CDC20, CD47, PCNA, CGA, NOL3, CYP2E1, RARA, ABCG2, SLC1A4, ARNT, ADM, HIF1A, TH, AMPD3, FASN, ANXA5, HSPA1A,
CASP9, LPL, ACACA, ARHGDIA, FABP1, CCNG1, CCNL2, GRIK3, PGAM1, RRAD, GOLT1B, ATF5, ABAT, CXCL10, ADIPOR2, LEF1, HS6ST2

Link: http://ctdbase.org/detail.go?type=disease&acc=MESH:D002658
